GOBP_ORNITHINE_METABOLIC_PROCESS
Mus musculus, MSigDB 2026.2.Mm, GO biological process

ornithine metabolic process

Exact source: GO:0006591

Members (6):
Aldh18a1, Azin2, Hnf4a, Oaz1, Otc, Slc25a2
